Organism: Homo sapiens
Source: Enrichr library ChEA 2022
Set type: target genes near binding peaks of a transcription factor in ChIP experiments
Resource: https://maayanlab.cloud/chea3/

Genes (269):
DHRS2, OR9K2, NID2, PRDM1, NAB1, KCNK2, PUM1, SLC12A4, NHS, BDP1, CCL23, FRMD4A, PRKCE, MYBL1, TNFAIP8, ART5, SLITRK1, NCK2, NAV3, IER5, MYC, CDKAL1, NR5A2, SNX5, GSN,
AGPS, CHD1, FBXO32, CDKN1A, SLC16A10, FAF1, CPN1, GALK2, FBLN1, SIPA1L1, ARNT2, PRKAG2, COG2, BTG4, HSPA12A, GCC2, FANK1, CA12, DNAH11, KLHDC4, ICOS, SMARCB1, CHCHD7, VIM, MICB,
ADCY9, WDR17, FGF1, UBP1, DKK3, CFTR, FGD3, SYNE1, GPR39, COL4A1, GTPBP3, GALNT11, NOTCH1, SORCS2, TGFA, FBXL20, TRIM29, CCNG2, GARNL3, KCNMA1, MAPK9, ANP32D, NEO1, MSI2, NEDD4L,
XPC, EIF2AK3, COMMD1, NR6A1, ASB7, FGF2, SYT8, TBC1D13, SNCA, GPHN, USP34, EDN2, KCNN3, NR1I2, MAP2K6, S100A2, MYO3B, HS3ST1, AKAP10, ANKRD11, ITGAM, TBX18, MARCO, CHRNA6, ZNF365,
PTGFRN, LTBP1, SNX16, HELLS, SLC4A10, ARAP3, APBB2, RRM2B, IFNAR1, PTK2, MSH6, EEA1, EBNA1BP2, CAMK2D, IGBP1, MS4A12, ZNF560, KCNC2, LZTS1, GALNT13, SLC28A3, IRF2BP2, NMU, RRAD, VTI1A,
ALOX5, KIAA1958, LHCGR, PTPRM, CACNA1E, AVPR1A, MLH1, GPC3, CALD1, PSTPIP2, CHN2, GADD45A, CLDN5, SORCS3, CD200R1, BCL7B, HAAO, TLR3, CYP2A13, PTPRO, GNAQ, PHF14, NARF, RPS19, TPO,
PTGS2, FAM20A, ACTN1, CAMTA1, INSIG2, KCTD1, PARN, SUSD1, IL13RA1, LGALS7, EHF, GNAS, ERBB4, HGF, RECK, CYP4F2, LAMA2, PTPN14, PHLDA3, CDC42EP3, STK10, S100A6, CYP4F3, HS6ST2, AKR1D1,
ATM, TSGA10, PCCA, PCNA, LATS2, CDC50A, GNAI1, TBC1D5, RPS27L, DYRK3, ZNF251, ARHGAP21, GAS7, BCAS3, RABGAP1L, CTNNA3, KPNA1, DHX37, PDGFC, ANK1, FST, PTPRE, ANKRD10, RCL1, GML,
STARD4, PASD1, ATF3, BCL2A1, USP9X, TLE1, GDNF, TCF7L2, TRIM22, CHST12, MYOM1, ADAMTS3, ERN2, PCDH7, CYP3A7, DDIT4, DDB2, ZCCHC2, KITLG, COP1, AEBP2, BICD2, LASP1, WSB1, MICA,
KRTAP10-7, PGPEP1, KCNK1, GRM5, MAST2, PIAS2, MDM4, SPAG9, HDAC9, MIPOL1, AP3B2, WDR20, BNC2, BRD1, CBLC, BACH1, SPTLC1, OPTN, ABCB9, ENO1, ARMC2, RBL1, PPFIBP1, CHD2, MYO1A,
ADORA2B, RGS7, NLGN1, SLC25A21, GRP, BAX, GSPT1, ACBD6, OSBP, GAS6, ARHGAP5, ASTN2, CREBBP, RFX3, ADRB1, PMVK, ALDH3A1, HSD17B3, KCNK17

Set: TP53 16413492 ChIP-PET HCT116 Human
Study: PMID:16413492
